MAP3K15
Homo sapiens, miEAA, NPInter mature

microRNAs (10):
hsa-miR-30d-3p, hsa-miR-495-3p, hsa-miR-411-3p, hsa-miR-1183, hsa-miR-30c-1-3p, hsa-miR-30e-3p, hsa-miR-30a-3p, hsa-miR-302d-3p, hsa-miR-302b-3p, hsa-miR-30b-3p
